Organism: Homo sapiens
Source: DISEASES (Jensen lab), knowledge channel; confidence from 1 to 5

Genes annotated directly: confidence 5, MedlinePlus (20):
SLC26A4 OAS1 IL6 CTLA4 IL2RA SCGB3A2 HLA-DRB1 SUMO4 CCR5 HLA-DQA1 HLA-DQB1 INS FOXP3 ITPR3 TG AIRE TSHR CD40 HNF1A PTPN22

Further genes annotated to more specific terms (2):
- CISD2 (CDGSH iron sulfur domain 2)
- WFS1 (wolframin ER transmembrane glycoprotein)

Term: autoimmune disease of endocrine system
An autoimmune disease that is the abnormal functioning of the immune system resulting in production of antibodies or T cells against cells and/or tissues in the endocrine system.
Identifier: DOID:0060005
Parent terms: is a endocrine system disease; is a autoimmune disease
Child terms with annotated genes: Graves' disease (8); autoimmune polyendocrine syndrome (1); autoimmune thyroiditis (6); type 1 diabetes mellitus (16)
